Organism: Candida albicans SC5314
Source: Gene Ontology annotations
Aspect: molecular function
Evidence codes: IBA biological aspect of ancestor

Genes annotated directly (2):
- SPC97: contributes to, IBA
- SPC98 (Spc98p): contributes to, IBA

GO term: microtubule minus-end binding
Binding to the minus end of a microtubule.
Identifier: GO:0051011
Parent terms: is a microtubule binding
